ZNF619 (zinc finger protein 619)
Homo sapiens, ChEA3 tissue library, urinary

Content: genes co-expressed with the factor in samples of this tissue

Co-expressed genes (300):
DDX50P1 THAP6 HAUS3 PUS10 CD160 RP11-386I23.1 AF111168.1 SPATA21 TYW5 CTD-2206N4.4 GK5 TCEANC2 LRIG2 TCEANC ZNF557 PAPOLG ASB18 C3orf62 AMD1P4 AGO3 TOR1AIP2 COX18 FAM151B PSMD10P2 ART3
NSUN4 RP11-551L14.4 ASZ1 CCDC158 SNIP1 AP5S1 RP11-44F14.1 RP11-687F6.4 NUP210L RP11-597D13.7 RP11-226E21.4 RP11-483G21.3 BCAS4 UQCRHL PDE12 PRR23C LRRC34 ZNF674 RP11-503N18.5 ZNF8 ABHD18 EXOG ELMOD3 SMYD4 SPMIP3
LINC02210 ARGFXP2 DRC9 PCBD2 DUSP28 ZNF549 IZUMO1 LA16C-431H6.6 IARS2P1 MDS2 AC109486.1 ZNF620 CIMIP5 S100PBP AL590235.1 ADGRD2 ZMYM6 DNAJB7 CCDC163 AC136289.1 ABHD1 AC016712.1 HINFP MAPKAPK5 MITD1
ZNF483 ZNF431 RBM28 ZNF169 DNAJC24 VENTXP4 PSMG4 RP1-217P22.2 ZNF829 CABP4 CTD-2026D20.3 ZNF70 FBXO48 CIROZ MARK2P8 RAD51D CA6 POLN RP11-286N22.8 CTD-2245F17.3 ZBTB25 MTPAP DRC8 SLC60A2 ZBTB8B
RP11-597G23.1 ZNF568 MTO1 ZNF675 SLC9B1 LRRC37A5P NICN1 GABPB2 MPV17L TAF8 CTD-3006G17.2 FAM227A RP3-499B10.3 RPP14 KCNJ14 METTL6 XRN1 OPRD1 MORN3 CCL16 TLCD3B GFI1B MYCBPAP DCAF4L1 ZNF891
RP11-730A19.5 CEP97 RP11-310N16.1 WDR97 ZNF382 MDM4 A1BG YWHAQP5 TRAPPC2 XPNPEP3 TM2D1 RP11-820K3.3 ZNF383 TBC1D27P TSPAN19 RP11-444E17.6 ZNF445 TAS2R4 ETF1P2 SEC22A DZANK1 AP006285.1 AP006285.2 ZNF90P1 NRDE2
ZBTB3 RP5-859M6.1 ATP6V0A2 RP11-77H9.1 MTND1P10 FRRS1L ARL17B ZNF621 GP6 P2RX5-TAX1BP3 TVP23C ZNF587 ZBTB8A MAP3K19 ZNF714 SLC35A3 LAT2 ARL5C SFT2D2 IZUMO2 CYP1A2 AC010287.1 TMEM67 CEP43 PTGES3L
TLCD2 KCNA7 DFFB GMEB1 AFG2A BCL2L14 RP13-198D9.4 HEMK1 OTUD6A DPH6 AL365202.1 NLRP12 LETM2 GRM6 MASP2 NOL9 LRCH3 ANGEL2 SLFNL1 FNBP1P1 TERB2 ZNF639 SLC5A5 FLJ42102 SANBR
ZNF713 SCAI PRR27 RP11-1016B18.1 SLC4A5 ZNF814 AACS PRAM1 ZNF716 AC010886.2 NGLY1 POLR2J3 SAR1B ZNF766 MED28 SCAND2P AC004813.1 IBA57 FCAR PROSER3 FBXL20 RP11-229P13.2 CEP19 IL12RB1 BTBD18
ZNF7 IRGM PAAF1 CLHC1 FCF1 GFOD2 IRGQ CRIPTOP6 RPS6KA5 ZNF726 QTRT2 OR7D2 MYSM1 AP4S1 PSPN STMND1 PLA2G2C HERC4 CHST12 RDH13 CA5A RP11-333E13.4 GRK7 NEU3 FCRL2
C2orf81 ZNF273 HAMP CTCFL CRIPTO3 IL12RB2 NCMAP CTD-2192J16.17 BEND2 PDCD6IPP2 RP11-805L22.2 AGBL4 DAND5 SLC35E3 PTBP2 CFAP107 EXOSC6 SLC25A16 WDR31 ZRANB3 FAM221A NME6 RP5-961K14.2 G6PC2 SEPTIN14
ZNF774 PBOV1 ZNF234 CRX KCNRG AC111200.2 HCAR1 SYCP1 PANO1 TSLIG3C CASP16P MRPS17P1 DRAXIN ZNF765 CTD-2521M24.4 SPRYD4 ARL11 TSLIG1 AKR1D1 EFCAB11 SLC33A1 AL353898.1 GNAI3 RP11-169L17.3 TAS2R3
